Set: PMC9314667-Table 1.xlsx-Regulons-JUN JUN
Species: Homo sapiens
Database: Enrichr library Rummagene transcription factors
Study: PMC9314667
Set type: gene sets mined from supplementary tables of open-access papers
Resource: https://rummagene.com/

Genes (972):
CRLS1, ITGA5, DENND1A, GMEB2, ARHGDIB, RPTOR, CMIP, TNS3, GABRQ, FHIP2A, FOSB, KLF10, NFE2L3, ABL2, COL6A1, ECPAS, CAVIN1, IRS1, RPL27A, FN3KRP, NCKAP1, EFNA5, FBN1, SAMD12, RAB27B,
MYD88, SLC16A14, SLC38A2, CCNYL3, CLDN1, PLAT, PPP1R1C, PXDN, SCAF1, KRT15, ASB1, MICAL2, PTPN11, GPC1, SLC29A1, OSMR, ZSWIM6, KLHL4, NDP, PALS1, COL13A1, VEGFC, ZNF397, CCDC150, LRRC8C,
CD82, SERPINB2, PAPSS2, IRF2BP2, PPP2R2B, MAST2, CEBPB, MARK3, PHF1, UGGT1, ENC1, ROCK1, PPP1R12C, F2RL2, PRKCA, DKK1, TUT7, HSPA4L, DPF3, SPOCD1, DGKD, BARD1, STAMBPL1, PNPLA2, RBPMS,
PTPRF, SAMD4B, BCAM, DSEL, HPCAL1, SPOCK1, OSBPL6, PDLIM7, SH2D4A, GIGYF2, VPS13B, HTATIP2, EREG, FAM241A, SLC4A3, TMEM123, DIAPH3, MYO5B, PPP1R14B, ANXA10, P3H2, SLC8A1, HAS2, PLPP1, SPTLC3,
CNTLN, CFAP298, DAPK3, BLTP3A, SH3RF1, MYOF, LAS1L, QSOX1, LYPD6B, SH3BP2, ARHGEF18, MYADM, PLEK2, FAT1, SLIT2, BMAL2, SMAD3, PTPN2, DVL1P1, ADCY3, BBS7, ASAP1, RBM12B, PPP2R2A, LPIN2,
CPA4, IPO5, PDLIM5, AP2A2, YKT6, NAV3, ACTB, TWSG1, ODF2, ZNF217, NINJ1, FOXN3, ZMYND19, ZNF583, ATF5, ZNF770, E2F7, ALPK2, SPEG, ELAPOR1, TOX2, KRT7, PRKCI, TNFAIP2, ZFP36L1,
ADM, COTL1, ARL4A, LYPD6, ZNF438, FAM120A, ABCC3, CARD10, TRHDE, ANLN, TMEM250, HOXA7, CCDC50, TXNRD1, TNIP1, NUP62, TJP2, LPAR1, MAPKAPK2, PLAGL2, SURF4, SKAP2, PALLD, FLCN, FKTN,
RAPGEF2, VRK2, CNTNAP3B, FSTL3, UBQLN1, ANKRD1, POLE3, NRIP3, RBMS1, AMOTL2, CPNE7, CDV3, PLAUR, RIN1, NPTX1, SRSF6, WIPF2, GNPNAT1, TJP1, NFIB, DVL1, TRIM45, FERMT3, TNFRSF21, CCM2,
ZDHHC2, PROCR, HDAC9, RFTN1, MBOAT7, PLEKHN1, TSPYL4, DLGAP4, STRN4, ELK3, STARD13, GPX8, BCAR1, CDK15, DOCK5, FOSL1, SNAP25, PHF2, ARSJ, RHOG, HEG1, WDR1, FRMD6, MPRIP, CCDC80,
DOCK10, TFE3, SLC4A7, GOLM1, RGS17, BLCAP, NPC1, SUN1, FNDC3B, PVR, CITED2, PRELID2, HDLBP, PPP1R15A, SCARA3, VIT, LASP1, TSPAN5, RIN2, IER5L, CIZ1, RAB5IF, IL6, ABHD5, NR3C1,
SYBU, TTC7A, HYCC1, GABPB2, MVP, PITRM1, RCN1, CD47, NFIX, GAS6, SERPINE1, SLC25A25, LRIG1, NPLOC4, SETD7, SERP1, USP38, RBL1, ZNF655, FBLIM1, TAX1BP3, TRAF3, RGS3, NDUFA10, THSD4,
FOSL2, PABIR2, TBXAS1, TMCO4, SIPA1L1, ITM2B, PRPS2, CAPN2, CRISPLD2, MT2A, MFSD8, BCL10, SOCS2, EPAS1, CEP152, ANTXR2, ABCA1, GIT2, NR2F1, RAB11FIP5, SMCHD1, CDA, SLC38A10, MAFK, TEX2,
IL15, TPM4, MYLK, GCLM, SAP130, HOMER3, QSOX2, CKAP4, QTGAL, PPDPF, BDKRB1, CAP2, PCGF5, PMAIP1, NFX1, PTPRK, COBLL1, DIS3L, VOPP1, CDK6, NOTCH2, GNB2, ITGB5, MLKL, CYLD,
ARHGEF17, FHL2, RRS1, TSC22D2, CUL4B, ARHGAP29, B3GALT5, WEE1, TRIML2, MAGI1, GABRA3, MYH9, SSBP4, DRD2, DLC1, EPHA2, ZBTB7B, EHD1, MBD5, SHISA5, HOXD4, ZMAT4, NRP1, LIMA1, GLRB,
COL5A2, MSL3, FAM53C, UAP1, HMGA2, ARL4C, STAG1, RARB, RELA, HBEGF, TCF4, WWC2, CSF1, ERI1, SPG7, GSDME, CANT1, SOCS3, ID1, SLC35D1, CRCP, VDR, ANKRD29, GPR176, SUMO3,
GABRA2, ZNF469, DENND1B, RAB3B, MBD2, PRKACB, VCL, SH3BP4, GATD1, APBB2, ABCA3, ZXDB, SACK1G, FN1, CDC42SE2, AKNA, STC1, JAG1, RHOBTB3, ZNF274, KLC1, TMEM87B, NET1, CHRDL1, KRT80,
TMEM62, SLC7A1, ULK1, GPRC5B, STXBP2, MSRB3, GLIPR1, RRAS, FLNC, E2F8, MLH3, LNPK, EFNB2, IRAK1, AVL9, HSF2BP, MMP1, HTATSF1, RPEL1, CTNND1, POLE4, SPIN4, LETM2, MARCKS, G0S2,
GABRE, IL13RA1, FOXA1, LRRC8E, DIAPH1, ZHX3, LARP6, ZBTB35, TMEM185B, ABI2, COL5A1, ABCG2, CTNNAL1, PDCD1LG2, SLC2A8, INF2, COMMD7, TTLL5, BIN1, COLEC10, RAP1GAP2, MBNL1, TGFBI, STC2, MTCH1,
NMU, BCL7B, AKT1S1, CTDSP1, KIAA1549, GPR39, BCL2L1, PAWR, ZXDA, TMEM40, APEX2, PDLIM1, CCDC9B, NUDT19, H2BC5, PTPRB, CNKSR3, GFRA1, ZNF787, EPHB2, TRAF2, LOX, CDH4, DNMBP, CDC42BPA,
CCDC82, PRSS23, ING3, AIG1, NEK6, SOX12, JUND, ECE1, SPATS2L, ASL, PRKAG2, UBE2E3, ADAMTS6, ACTR1B, CCN2, TMOD3, TLK2, NLRC5, EMD, CLCF1, PODXL, WLS, TLCD3A, TPM1, GPR85,
FBXO32, NIBAN1, GNA12, COL18A1, SEMA3A, CREB3L1, AMIGO2, GOLPH3, GALNT10, DIO2, TRIM38, SFRP1, CDC50A, RTN4, PDGFA, SRGN, FGF5, KANK2, S100A3, KIF3B, ANO10, EVI2B, SUSD1, BIRC3, PIP5K1C,
GDE1, MMP2, DTX2, SPIN1, ERCC6L, FBXW11, OCRL, PAPPA2, CLIP1, PRSS12, TMEM158, TAPBP, TRIM58, PID1, F3, STAU2, NGF, CPNE2, CAMK2G, CD44, CDKN1A, EFHD2, SMARCAL1, MKLN1, VARS1,
HRH1, SLC38A1, PEG10, SAMD10, HOXB7, DUSP14, QKI, PDPK1, VANGL1, PHKB, CSNK2A2, SGMS2, CCNYL1, AOPEP, NETO2, ASXL1, FGFR1, ANKRD52, IGFN1, MMD, FARS2, DUSP1, BIRC8, ARHGAP22, GADD45A,
SLC12A8, C1GALT1, CCNYL2, TCEAL1, KDELR2, DGKE, MGAT5B, E2F1, CFLAR, EXPH5, NF2, TRAM2, MAP1B, TMEM168, KRT81, CDC42EP1, LRRC17, RAC2, NHS, OXSR1, SYNC, EEPD1, STK39, NUAK1, MXRA7,
CYBRD1, RUNX2, KPNA4, MT1X, HOXA3, HERPUD2, ATG7, CNTNAP3C, FHOD3, RRAS2, PHLDA2, EDIL3, AXL, CCBE1, DOCK2, MLPH, PDE7A, KRT8, DAPL1, AGAP1, GALNT12, SPAG16, ZNF880, NUP153, JUN,
DENND2A, IRF1, DGKH, TNRC18, XIAP, KLF16, LMNB2, LAMA3, JPH2, NXT2, RNF220, ETS2, POGLUT3, CCND3, TREX1, DNAJC10, TFPI, GADD45B, SLC30A7, TCF3, ALCAM, ATF3, ICMT, CRAT, B4GALT1,
RAI14, UNC119B, SMURF1, IL1B, PPP4R1, AFAP1, FOXP1, CHMP4BP1, TMEM109, TAF10, CSNK1D, TMEM106B, RND3, ABLIM3, SLC2A1, FLNA, CNTNAP3, MCL1, NTN4, IER5, SBNO2, B4GALT2, SDC4, STAT6, PAPPA,
FAM24A, ARHGAP18, B3GNT5, AP3M2, TBC1D2, MAN2A1, C1R, CHPF2, BCAT1, ATP1B1, ZDHHC7, OPHN1, NMT2, MYCT1, ZYX, PLCB3, SPAG4, SEMA3C, PPP1R15B, SEH1L, GRK6, MYO1B, CDC6, SLC10A3, DST,
KITLG, SIX1, AGPS, RELB, KCNMA1, AFP, ST6GALNAC4, PTPRN2, TGFB2, SUN2, PURB, NADSYN1, APPL1, RNPEPL1, CAV2, CCNE2, GEM, CREB1, DNAH11, KLHL23, ZFAND2B, PTPRR, PPP1R14A, GOLIM4, FAM171A1,
NECTIN2, USP12, IL7, INPP1, PDE1C, ATP11C, TRIO, LRRC8A, ZIC2, GALNT7, CREB5, DLX1, EVI2A, KATNAL1, FOXD1, TMEM156, AHR, ST3GAL2, INSYN2B, ATP8B1, MIB1, SMURF2, BCR, CDC42EP2, STX1A,
EXOG, PKP2, PTPN14, ANKRD13A, METAP1, PHOSPHO2, CNOT12, PDE5A, ADAM15, ACAP3, POU2F2, LTBP1, IDS, PLEKHA3, PIK3C2A, MGST1, CDK13, ARFGEF3, MAPKAP1, NCEH1, ITGAV, FAF1, LIF, CUX1, PKP4,
EXT1, RUNX1, PGRMC2, COL12A1, ITGA2, KIAA2013, RGS7, ARHGEF12, ADAM12, CYP2S1, DPYSL2, MICALL2, F2R, MET, GTF2E2, RNF213, DDAH1, ELL2, XRRA1, BEND6, CDH2, WRNIP1, ADRB2, PARP12, ROS1,
ADAMTS1, PLCB4, ARHGAP10, CMPK1, SCN9A, FEM1C, UBQLN2, GPRC5A, NRG1, DYRK2, NR1D2, ANAPC11, STEAP3, PLAU, SEC14L1, MEIS2, XPOT, DENND3, SIRT7, ASPH, TPBG, SLC4A2, NCS1, NAT14, ZNF582,
FAM24B, BOK, FAT4, DPF1, WDFY3, RFWD3, NR2F2, FOXC1, NUP188, ADAMTS12, UBE2R2, GKAP1, CLU, TBX3, STK40, FBRS, FEZ2, FAM3A, AHNAK2, PPP3CA, KLF6, SEC23A, TMEM218, CAV1, PDGFC,
FTL, TMEM200A, LHFPL6, CCN1, GXYLT1, TNFRSF12A, GBE1, CHML, BDNF, IL6ST, DOCK9, OXTR, PTHLH, PTX3, UTRN, ITPKA, KCTD14, ITGA3, SLC14A1, FBXL3, MYO1C, VAMP4, RIPK2, PTGES2, ABHD11,
RPS6KA4, ZNF639, PPP2CB, NUAK2, ERRFI1, EDN1, CA12, DSG2, RAB30, MCUB, P4HTM, ATXN1, ARPC2, ODC1, LPP, UBE2Z, RPE, PBX3, GRB2, CRIM1, LMO7, SYNE1, MYBL1, AMFR, HDAC3,
CHMP4B, KLF7, HIPK2, DSE, TWIST1, SACS, FIGNL1, METRNL, IL1RAPL1, STMN3, CLTB, SLC9D1, NEXN, PLK2, NFIL3, NIBAN2, SLC25A38, NCOA1, ABCB8, VAV2, IL7R, ABCB1, ACTN1, NMNAT2, NSD2,
KCTD7, CREB3, MAP4, RBFOX2, ADI1, SRGAP1, SLC39A9, ADAMTSL1, FGF2, LOXL2, LY96, GNGT1, ADAM9, THBS1, LAMB3, DNER, FAM107B, SSBP2, PCYT2, PGRMC1, BICC1, SEC24D, RNF25, DPYD, TIPARP,
SPHK1, MYPN, RASSF1, RPLP2, TRIM25, SDC1, ELFN2, NECTIN3, PDPK2P, SOX9, ELF4, RBBP8, TLK1, MPP3, ZMIZ2, COL8A1, EHD2, TFDP2, TSLP, FERMT2, PEX2, MIDN
